NR1I2
Homo sapiens, Harmonizome dataset ChEA Transcription Factor Targets

nuclear receptor subfamily 1, group I, member 2. This gene product belongs to the nuclear receptor superfamily, members of which are transcription factors characterized by a ligand-binding domain and a DNA-binding domain. The encoded protein is a transcriptional regulator of the cytochrome P450 gene CYP3A4, binding to the response element of the CYP3A4 promoter as a heterodimer with the 9-cis retinoic acid receptor RXR. It is activated by a range of compounds that induce CYP3A4, including dexamethasone and rifampicin. Several alternatively spliced transcripts encoding different isoforms, some of which use non-AUG (CUG) translation initiation codon, have been described for this gene. Additional transcript variants exist, however, they have not been fully characterized. [provided by RefSeq, Jul 2008] (NCBI Entrez Gene Database, 8856)

Link: http://www.ncbi.nlm.nih.gov/gene/8856
Set type: transcription factor
Association: target gene-transcription factor associations from low-throughput or high-throughput transcription factor functional studies
Measurement: association by data aggregation

Genes (813):
ABLIM3, MZF1, LRFN3, AJUBA, AQP9, PTPRF, HES6, CLCF1, TTC13, PARD3, CXCR1, TUBD1, IGF1R, SLC25A37, RANBP10, PER1, PVT1, LAMA3, HTRA1, PTBP3, ERI2, PHLPP1, LPIN2, PTPN2, ANKS1B,
HP, SUGP1, CDHR5, DNAJC30, SLC41A2, SH3PXD2B, SUPT3H, LMCD1, CPNE4, ABCA5, SRFBP1, MIR365B, AKNA, URI1, DTNA, ZBTB7C, BCAR3, PPM1H, PTGR3, FSD2, ERC1, MEF2D, TMEM33, SKP2, NCALD,
DOCK5, PANK1, SNTB2, CTIF, SMYD1, ARHGAP26, CCDC25, C14orf93, WARS1, TMIE, ARHGEF18, PTPRJ, BMP6, ZHX2, ELMO1, ARAP2, FOXJ2, DNAJC5B, AGMO, SULF2, KDELR2, CYP46A1, ASL, MAP4K5, SLX1B,
PTGDR2, LTO1, AHCYL2, RPTOR, RFFL, BHMT2, NDUFB7, CYP2C9, PIM3, ZYG11B, NSD3, HECTD1, ZC3HC1, ADTRP, GSTM3, TRNAN-GUU, ELOVL5, LBX2, GDF15, CDK2AP1, ACAP3, STX6, NRG4, RASSF4, ACTC1,
NOL9, DNAJA3, PYGL, CCDC3, OAT, WRN, SKIC2, CAV1, TUFM, EGFR, DCAF7, LPAR3, FAM110A, SLC25A47, PRIMPOL, RALGAPA2, NF1, LRMDA, ENO2, FNDC3B, SULT1E1, DTX4, MRAP, SLC5A6, SETDB1,
MESP2, ATG7, ANKS1A, HOOK3, KCNK1, ZAN, XIRP1, TSEN54, PGD, PNPLA5, SCAI, CPS1, RPRD1B, PCDH12, IL6ST, INTS7, PLCH2, TRIM7, EGFLAM, MPZ, CUX2, POR, CLIC4, OSBP, MIR152,
KDM1B, FRAS1, FGB, BTN2A2, SGIP1, WWOX, ELOVL6, ALKBH7, CD4, MRTFB, ANKH, DLAT, ADAMTSL4, MPZL1, PRSS22, TMEM51, TNKS, NLGN1, CXCL1, VPS13C, GSTA1, PCGF3, ORM1, VGLL4, ELL,
JADE1, ASIC2, DOP1B, PDLIM5, GPATCH1, GADD45A, SDC4, PPTC7, SNRPE, SH2B1, TTC21A, TRNAH-GUG, CLPP, FETUB, ETS2, PPM1L, ZNRF2, LSM10, GNG7, LSM2, KIF14, PNPLA3, EPHX1, AKR1D1, IL1R2,
LIAS, DIXDC1, UBE4B, FOXP1, PITPNC1, ZSWIM6, COBLL1, ALDOB, ATF6, MSI2, PCSK6, CRADD, PRUNE1, ZNF575, DXO, CES2, ADCY9, ACKR2, KIF21A, KAT6B, BOLA2, MFSD2A, OPRD1, RBFOX2, BCAR1,
INSR, AOPEP, ATRNL1, AGRN, DRD4, COL27A1, GPX4, RALGPS1, GSTM1, IDH3A, HIVEP3, TXNRD2, HGS, CCDC57, MAN2A1, HADHB, FGD6, IL17RB, FAM47E, ATG16L1, HDAC11, SACK1D, C6orf62, PRF1, BKGD,
SIPA1L1, CHD6, OTOGL, EBF3, CDK18, PCGF1, PDE1A, AQP8, RAPGEF4, ZC3H13, SDR42E1, SBNO2, B4GALT1, MAP2K5, CSF2RBP1, CHUK, EXOSC8, GSTM2, DAPK2, PTPRD, STX1A, BAIAP2, NFE2L1, BCL7A, LMAN1,
CHRM3, DVL1, THRSP, TPT1, MIF4GD, STAU1, FBXL19, SREBF1, ETV3L, SLC43A3, ANTXR1, POLR1D, ZCCHC14, FOXN3, IL1RAPL2, MOV10, CALY, ABI3BP, SLC22A23, ALS2, DPF2, SLC2A2, LYRM4, EFNA5, HSF2BP,
RFC1, ANXA6, SEMA4A, HACD2, USO1, PRKAG2, ZNF746, CASKIN2, MTRFR, SPEN, ADARB2, COBL, KIF26B, RAVER1, AMN1, AHR, ARMH1, PER2, MAD1L1, MAST2, CBFA2T3, PPP4R3A, FGGY, GSAP, HIVEP1,
FABP12, POPDC1, MCUR1, PSMB3, SMO, ZNF608, ACSM3, WHR1, SPSB4, ENPEP, LDLRAD4, HHIPL1, PLEKHA5, RIN3, CYP2C8, MIR107, NRP1, SP2, VPS37B, LPP, ESR1, ARFGEF2, VMP1, SMARCA2, ERGIC1,
ABCC2, ZC3H11A, C8A, TENM1, RORA, LIPC, USP48, ANXA9, BUD23, ZNF148, CTNNA2, SCAPER, SNTG1, ADK, GDAP2, KCNQ5, SLC30A9, PRKCB, LSM6, SDHC, XRCC5, C2CD4A, TIPE1, PROZ, TMEM63A,
POLB, GRM7, PEBP1, ASIC1, NEU3, CMIP, PHF6, CIMIP4, FAF1, INSIG2, ILKAP, INPP4A, ADARB1, ABCC3, SRBD1, CHMP2A, NOTCH2, NPNT, PXN, ZNF706, ANK3, ST3GAL5, NECAB2, SCARA5, RSRC1,
DTL, TMEM212, ABCD2, SYDE2, LIFR, NLRP12, SLC22A15, MASP1, MIR203A, C8orf76, PDE10A, FHIT, AMBP, CYP2B6, PGRMC1, FBXL17, ST3GAL1, UBE2M, SLC18A1, OSCP1, COMT, NOS1AP, ORM2, CYRIB, PARVA,
ABLIM1, PGCKA1, AGTPBP1, GNAQ, SLC49A3, MORN1, BMPER, SCLY, KTN1, DELE1, TPBGL, MBNL1, RAI14, KIF16B, SLC45A3, CDCP1, TLR5, TTC39B, GORASP1, ATL1, PAQR9, ZNF445, RRM2B, MOXD1, GSR,
SCT, GPRIN3, ELOVL2, USP47, RAPH1, FAM53B, SAMM50, PHACTR1, TTLL8, NCOA2, CTCFL, PDZD2, RBBP8, PUM1, COL18A1, SYT12, MAGEB18, TPM1, CRCP, KLKB1, MED23, MYOF, ITIH2, LMNA, XRCC1,
SETD4, VAV2, ALDH4A1, BAAT, AREG, CYP2C18, LY86, ARHGEF10L, RAPGEF6, CDS1, FAAH, PDE9A, HES7, ESPNL, SEH1L, HSD17B2, ZNF710, KIAA1614, GRSF1, NCEH1, MINDY1, CNGB3, PARD3B, IL2RA, KLB,
ACOXL, IRS2, ZBTB16, PLCB1, RARRES1, ETV6, ATN1, ELP3, RNF139, TIMM8A, PRDM14, PAPSS2, GRM8, LHPP, SNX2, PITPNM2, CILP, MAPKAPK2, CAPZB, ASPG, DHODH, CNOT6L, CDH1, MGLL, SLC25A45,
ATG4C, CCND1, PDK4, SLC16A12, CBLC, TSHZ1, KLC1, CACNA1G, RNF38, NNMT, ALS2CL, PUSL1, ZNF236, TRNAE-CUC, MARF1, DUS2, AGXT2, ERVFRD-1, FARP2, PEX11G, ENPP1, BTN1A1, UBR1, TAT, COL5A3,
ACP6, UPP2, SLC35E3, KCNK3, GRB14, FAM187B, EPN1, MYOM1, ATG4D, KCNT2, SPTBN1, CCDC137, MAPRE2, SLC39A14, MYPN, MAL2, TGFA, MYADM, PAG1, KLF13, RHOB, VPS13D, BABAM2, DNAAF9, ORAI3,
FASN, TIE1, C10orf90, WDR48, TAF1D, HSPA1A, SRD5A1, MYO9B, USP29, RHOC, TYK2, PIK3AP1, EXOSC7, FGF1, CP, G3BP2, TIPRL, DUSP10, DEAF1, INTS11, MACF1, SLC30A5, CLCN3, ADGRF3, PLPPR1,
CCDC86, IL9, CHAF1B, PTGES, RARB, COPS7B, ADRA1A, RAD54B, SAXO5, CYP7B1, GSK3B, NMRAL1, TACC2, MPHOSPH9, PIGQ, TOM1L2, HSPA1L, SCP2, GTF2F1, ALG5, OSGIN1, PTPN3, CLDN1, NDUFAF2, HS1BP3,
ATP2B2, SUCLG2, MAP3K5, TIGD3, GPR108, CAMK1D, GAA, WWC1, COL12A1, ZFPM1, MIR21, SERPINA10, TM6SF2, MAPK13, GLRX5, CLTC, LRFN2, NFKBIA, DIS3L2, TTPA, SERPINE1, ARV1, LRP5, SPATA13, AGFG2,
PSPN, ERRFI1, TBC1D1, P2RX7, NCAN, ST3GAL3, NCOR2, MYO3B, F10, CIMAP1C, GALNT2, TRAPPC6B, SLC66A2, MYH4, PPARGC1B, COPZ2, TCF7L2, RGS6, CYP8B1, MTSS1, DYSF, TGFBR2, PTPRK, HDAC4, DACT2,
WHAMM, TXNL4A, GPD1, BHLHE40, SPIDR, STK38L, RAD51B, ZFAND3, MYLK, SHROOM1, SHB, BCL2L14, KIAA1755, NEBL, MORC3, ATP10D, PHF3, ROR1, ARG1, RPS6KC1, ELF1, PDZRN3, SOX6, DKK4, PDE6B,
ARHGAP24, KCNK5, TRAF5, TRQ-CTG3-1, FLNB, NEDD9, CYP2R1, PARP11, OSBPL1A, HIPK2, PCGF2, RUBCN, TLE3, ID2, DEK, RBM33, GLT1D1, PALB2, MXRA8, NPC1, SUSD6, MIS18A, DGLUCY, ITSN1, P2RX4,
HYCC1, MINPP1, SMARCD1, ACVR1, RNF144B, DNTT, ARVCF, SH3PXD2A, DNMT3A, EFR3B, DIO1, PSMC4, ABCC6, TNS1, ATOH8, ARAP1, EPHA2, FYB2, EIF1, HIC2, NECTIN3, TTC39C, ITGA2, SNHG10, CEP295,
ITPR1, GADL1, SSH1, DDX28, GJB1, PPA1, CNIH1, PRKCZ, FERMT1, HMGCR, PRKCE, SLC28A1, CCDC40, KIF12, CSF2RB, MICAL3, TXN2, TATDN1, NFIA, LIMCH1, LNX2, STX18, ATP2B1, TRIP10, SH3YL1,
CCDC93, CPOX, MAT1A, CHDH, ALPK3, ANKRD13C, PTGDS, RGS8, ACSM1, BTBD9, STARD10, SVIL, IQGAP2, ERLIN1, TFF1, ARL16, JAZF1, GYPC, FARS2, FAM81A, PLRG1, CNKSR3, SNAP47, ANKRD17, FCGR2A,
ABHD12B, CCN4, MID1, TRIO, IQCH, SLC6A13, BRI3BP, SLC25A19, MYO1B, SETD1A, TRIM41, SLC25A13, DENND2A
